Organism: Homo sapiens
Source: Probes & Drugs

Targets (7):
- FGFR1 (fibroblast growth factor receptor 1): biochemical pActivity 5.96
- FGFR2 (fibroblast growth factor receptor 2): biochemical pActivity 5.96
- FGFR3 (fibroblast growth factor receptor 3): biochemical pActivity 5.96
- FGFR4 (fibroblast growth factor receptor 4): biochemical pActivity 5.96
- PDGFRA (platelet derived growth factor receptor alpha): biochemical pActivity 7.98; cellular pActivity 8.52
- PDGFRB (platelet derived growth factor receptor beta): biochemical pActivity 7.98; cellular pActivity 8.52
- SRC (SRC proto-oncogene, non-receptor tyrosine kinase): biochemical pActivity 6.39

Compound: PD084929
